proteinaceous extracellular matrix
Homo sapiens, Harmonizome dataset COMPARTMENTS Curated Protein Localization Evidence Scores

A layer consisting mainly of proteins (especially collagen) and glycosaminoglycans (mostly as proteoglycans) that forms a sheet underlying or overlying cells such as endothelial and epithelial cells. The proteins are secreted by cells in the vicinity. An example of this component is found in Mus musculus. (Gene Ontology, GO_0005578)

Set type: cellular component
Association: protein-cellular component associations by integrating evidence from manual literature curation
Measurement: association by literature curation

Genes (369):
PODN, WNT9A, MMP19, MMP17, MMP16, ASPN, LTBP4, COL12A1, LTBP1, WNT5A, ADAMTS10, ADAMTS13, AMELY, AMELX, COL4A3, DSPP, RBP3, COL4A2, COL4A1, COL19A1, COL5A3, AMBN, WNT11, COL11A2, COL11A1,
ZP4, ZP2, ZP3, ZP1, LGALS3BP, ODAM, ELN, SNCA, WNT2B, COL11A2P1, MMP2, WNT5B, TIMP3, HAPLN1, ECM1, ECM2, AGRN, MATN2, COL4A4, LAMC2, FBLN1, FBLN2, COL26A1, ADAMTSL5, PRELP,
SFTPD, LUM, COL15A1, TGFBI, MFAP5, MFAP4, LAMC3, LAMC1, COL8A1, COL8A2, TNC, WNT3A, MFAP1, MFAP2, WNT8B, WNT8A, FN1, FBN2, VCAN, ANG, VEGFA, TECTB, TECTA, COL7A1, COL4A6,
SPOCK3, SPOCK2, SPOCK1, MMP23B, ADAMTS3, MMP26, ADAMTS9, MMP25, MMP28, BMP4, ENAM, COL4A5, MATN1, IMPG2, CRISP3, FMOD, BCAN, EMID1, LAMA3, EMILIN1, BGN, COL17A1, LAMA2, CHI3L1, COMP,
LAMA1, LAMB4, HPSE2, LAMB2, LAMA4, LAMA5, COL9A1, MUC4, SERPINA1, THBS4, WNT16, COL1A2, EMILIN2, RPTN, NID1, NID2, COL6A1, FBN1, COL27A1, FLRT3, FLRT1, WNT7A, LAMB3, WNT7B, WNT6,
MEPE, MYOC, FLRT2, WNT4, COL14A1, WNT1, WNT2, WNT3, CNMD, SFTPA1, TNN, SFTPA2, TNR, TNXB, WNT10B, COL13A1, DCN, KERA, DAG1, WNT10A, LAMB1, CD248, WNT9B, HSPG2, TINAG,
PI3, CCN2, COL9A2, GPLD1, COL16A1, COL2A1, COL9A3, ADAMTS5, MGP, OPTC, COLQ, GPC1, FBLN5, TGFB1, COL3A1, TFPI2, POSTN, IMPG1, COL1A1, COL10A1, ACHE, DMP1, MMP11, MMP10, DGCR6,
DST, USH2A, LTBP2, COL5A1, SMC3, COL5A2, ERBIN, COL6A3, EFEMP1, LOXL2, ANOS1, COL18A1, P3H2, APLP1, SFRP1, MATN3, EFEMP2, HAPLN3, COL20A1, ADIPOQ, C1QTNF7, NPNT, C1QTNF5, C1QTNF6, COL6A6,
COLEC12, ADAMTS15, CILP, HAPLN2, C1QTNF2, C1QTNF8, SPARCL1, C1QL4, C1QL3, C1QL2, MFRP, C1QTNF3, C1QTNF1, COL23A1, HMCN2, CTHRC1, C1QTNF9B, CHADL, C1QA, P3H1, HMCN1, SCARA3, TFF3, MBL2, C1QC,
SMOC1, SMOC2, CILP2, ADAMTS2, ZG16, EGFL6, C1QL1, COLEC10, COLEC11, ADAMTS4, ADAMTS7, OTOA, WDR33, ADAMTS6, UCMA, COL24A1, EDA, AMTN, ADAMTS12, MMP9, MMP8, COCH, ADAMTS8, FCN1, FCN2,
FCN3, OMD, LAD1, MMP7, MMP3, MMP1, SPARC, PXDN, MMP13, MMP12, ANXA2, ACAN, CHAD, VWC2, COL22A1, CPZ, EPYC, C1QTNF9, NTN4, NTN3, VWF, FBN3, CALR, NYX, GLDN,
MARCO, MSR1, RELN, COL6A2, COL28A1, DPT, COL21A1, CRTAC1, CPA6, VWA1, CRTAP, EMILIN3, COL6A5, SBSPON, CHL1, FREM3, CCBE1, ANGPTL4, FBLN7, PODNL1, OGN, LGALS1, BMP1, MMP24, ADAMTSL1,
MMP27, ADAMTSL3, PRSS36, HAPLN4, C1QB, ADAMTS20, SPON1, MMP20, SPON2, ADAMTS19, ADAMTS16, ADAMTS17, COL25A1, FREM1, OTOL1, SOST, ADAMTS18, GFOD2, ADAMTS14, OTOG, ITGB4, ITGB1, TIMP1, C6orf15, ADAMTSL4,
GPC5, GPC6, GPC3, SLC1A3, GPC2, NTN1, VWA2, TNFRSF11B, GPC4, THBS2, FREM2, ADAMTSL2, CST3, DMBT1, TFIP11, ALB, RELL2, TIMP2, TGFBR3, FGF9, CCDC80, VIT, DLG1, CASK, PAPLN,
LOXL1, MMRN2, NAV2, EGFLAM, ENTPD2, ENTPD1, ABI3BP, SEBOX, KAZALD1, ADAMTS1, THSD4, MAMDC2, RUNX1T1, PTPRZ1, ITGA6, LGALS3, SPN, RUNX1, LOX
